Organism: Candidozyma auris
Source: Gene Ontology annotations
Aspect: biological process
Evidence codes: IEA electronic annotation

Genes annotated directly (2):
- B9J08_003840: acts upstream of or within, IEA
- CJI97_003913: acts upstream of or within, IEA

GO term: chorismate metabolic process
The chemical reactions and pathways involving chorismate, the anion of (3R-trans)-3-((1-carboxyethenyl)oxy)-4-hydroxy-1,5-cyclohexadiene-1-carboxylic acid.
Identifier: GO:0046417
Synonyms: chorismate metabolism
Parent terms: is a dicarboxylic acid metabolic process
